# Autosomal recessive otospondylomegaepiphyseal dysplasia

Organism: Homo sapiens
Source: Orphanet rare diseases and associated genes

Otospondylomegaepiphyseal dysplasia (OSMED) is an inborn error of cartilage collagen formation characterized by sensorineural hearing loss, enlarged epiphyses, skeletal dysplasia with disproportionately short limbs, vertebral body anomalies and a characteristic facies.

Associated genes (1):
- COL11A2 (collagen type XI alpha 2 chain): disease-causing germline mutation(s) (loss of function), PMID:10677296 PMID:21438135

Identifier: ORPHA:1427
Parent terms: is a Spondyloepiphyseal dysplasia and spondyloepimetaphyseal dysplasia; is a Type 2 collagen-related bone disorder; is a Type 11 collagen-related bone disorder
